# antigen processing and presentation of endogenous peptide antigen via MHC class II

Organism: Rattus norvegicus
Source: Gene Ontology annotations
Aspect: biological process
Evidence codes: ISO sequence orthology

The process in which an antigen-presenting cell expresses a peptide antigen of endogenous origin on its cell surface in association with an MHC class II protein complex. The peptide antigen is typically, but not always, processed from a whole protein.

Genes annotated directly (2):
- RT1-Db1 (RT1 class II, locus Db1): involved in, ISO
- RT1-Da (RT1 class II, locus Da): involved in, ISO

Identifier: GO:0002491
Synonyms: endogenous peptide antigen processing and presentation via MHC class II
Parent terms: is a antigen processing and presentation of endogenous peptide antigen; is a antigen processing and presentation of peptide antigen via MHC class II
